GOBP_POSITIVE_REGULATION_OF_STEM_CELL_PROLIFERATION
Homo sapiens, MSigDB 2026.2.Hs, GO biological process

positive regulation of stem cell proliferation

Exact source: GO:2000648

Members (31):
CCNE1 EPCAM SIRT6 N4BP2L2 TERT MIR320B1 LTBP3 MIR93 KDM1A TGFBR1 PTPRC MIR320C1 CITED1 MIR320B2 NANOG FERMT2 SOX11 THPO MIR320D2 TGFB1 MIR320C2 HMGA2 GJA1 NR2E1 HNRNPU
MIR320E KAT7 PRNP MIR320D1 VEGFC MIR320A
